# combined oxidative phosphorylation deficiency 2

Organism: Caenorhabditis elegans
Source: Alliance of Genome Resources disease annotations
Evidence codes: IEA electronic annotation

A combined oxidative phosphorylation deficiency that has material basis in homozygous or compound heterozygous mutation in the MRPS16 gene on chromosome 10q22.2.

Associated genes (1):
- mrps-16 (Small ribosomal subunit protein bS16m): implicated via orthology, IEA based on MRPS16 (Hsa)

Identifier: DOID:0111483
Synonyms: agenesis of corpus callosum with dysmorphism and fatal lactic acidosis; COMBINED OXIDATIVE PHOSPHORYLATION DEFECT TYPE 2; COXPD2; MRPS16-RELATED CONDITION
Parent terms: is a autosomal recessive disease; is a combined oxidative phosphorylation deficiency; is a lactic acidosis; is a Agenesis of Corpus Callosum; is a Craniofacial Abnormalities
